Disease: CEREBRORETINAL MICROANGIOPATHY WITH CALCIFICATIONS AND CYSTS (disorder)
Species: Homo sapiens
Database: DisGeNET, all sources
UMLS: C2677299
Class: Disease or Syndrome

Score 0.3 or more (2):
- CTC1 (CST telomere replication complex component 1)
- STN1 (STN1 subunit of CST complex)

Score below 0.1, mostly text-mined (4):
LRP5, NDP, TINF2, HES7
